Organism: Homo sapiens
Source: Enrichr library Rare Diseases AutoRIF ARCHS4 Predictions
Set type: genes associated with a disease
Resource: https://amp.pharm.mssm.edu/geneshot/

Genes (200):
A2M, ABCC1, ABL1, ACIN1, ACOX2, ACSS3, ADGRA2, AGT, AHCY, AHSG, ALB, ALDH18A1, ALDH4A1, AMBP, ANAPC1, APOA2, APOA5, APOC4-APOC2, APOH, APOM, ASGR2, ATRN, ATXN2L, BUB1B, C1R,
C1S, C2, C3, C4A, C5, CAD, CBX2, CDCA7, CDCA7L, CDK2, CDK6, CEP192, CFH, CHD1L, CKAP5, CNOT1, COL18A1, CPN2, CPXM1, CRTAP, CSE1L, CTNND1, DDB1, DDX11, DDX42,
DLC1, DOCK1, DOCK6, EGFL7, EIF3B, EIF3C, EIF4G1, EPB41L2, ERG, ESPL1, EWSR1, F7, FAM30B, FAM30C, FANCI, FGB, FGG, FGL1, FKBP10, FMO5, FRAS1, FTCD, FUS, G3BP1, GALNT2,
GANAB, GCN1, GLDC, GTF3C1, HAAO, HCFC1, HDLBP, HERC2, HNRNPU, HPN, HSPA9, HUWE1, ILF3, INCENP, IPO5, ITGA9, ITIH1, ITIH2, ITIH3, KANK2, KNTC1, LAMB1, LAMB2, LAMC1, LAPTM4B,
LMNB2, LRP1, LRP5, LRP6, LRPPRC, MACROH2A1, MAST2, MCM2, MCM3, MCM3AP, MCM4, MCM7, MDC1, MDN1, MLEC, MOV10, MSH2, MST1, MTHFD1, NAA50, NCAPD2, NCAPG2, NCKAP1, NDST1, NID1,
NOMO1, NONO, NPLOC4, NUP188, NUP205, OSBPL9, PABPC4, PAH, PARP1, PDIA6, PHKA2, PKD1P6, PLG, PLXND1, POLA1, POLD1, PRKDC, PROC, PROZ, PRPF8, PRRC2A, PRSS57, PTBP1, PTK7, QARS,
RARRES2, RBPMS, RCC2, RP11-22B23.1, RRBP1, SELENON, SERPINA5, SERPIND1, SERPINF1, SERPINF2, SERPING1, SERPINH1, SH3BP4, SH3PXD2B, SLC12A4, SLC17A9, SLC38A3, SLC39A14, SLC43A1, SMG5, SMPD4, SNRNP200, SNX33, SNX5, SPAG5,
SPINK2, SPTBN1, STT3B, SUPT16H, SZT2, TBC1D1, TBCD, TF, TICRR, TMPRSS6, TRIM24, TRIM28, TRIO, TRRAP, UBR4, UNG, URB1, VCP, VEGFA, VN1R87P, VTN, WDHD1, WWC2, XPO1, ZC3H7B

Gene set: Orbital lymphangioma
